# spindle attachment to meiosis I kinetochore

Organism: Canis lupus familiaris
Source: Gene Ontology annotations
Aspect: biological process
Evidence codes: IEA electronic annotation

The cellular process in which spindle microtubules become physically associated with the proteins making up the kinetochore complex in meiosis I. During meiosis I sister kinetochores are lying next to each other facing the same spindle pole and monopolar attachment of the chromatid to the spindle occurs.

Genes annotated directly (1):
- CENPC (centromere protein C): involved in, IEA

Identifier: GO:0051455
Synonyms: attachment of spindle microtubules to kinetochore involved in homologous chromosome segregation; attachment of spindle microtubules to kinetochore involved in meiosis I
Parent terms: is a attachment of meiotic spindle microtubules to kinetochore; part of meiotic metaphase I homologous chromosome alignment
